short stature due to primary acid-labile subunit deficiency
Homo sapiens, GenCC gene-disease validity submissions

Identifier: MONDO:0014420

Genes (1):
- IGFALS (insulin like growth factor binding protein acid labile subunit): strong (autosomal recessive, Ambry Genetics); strong (autosomal recessive, Labcorp Genetics (formerly Invitae)) PMID:14762184 PMID:18303074; supportive (autosomal recessive, Orphanet) PMID:21396577; strong (autosomal recessive, PanelApp Australia) PMID:14762184 PMID:21396577
